microRNA set: peptide-glutamate-N-acetyltransferase activity
Species: Mus musculus
Database: miEAA, miRPathDB GO Molecular function mature

microRNAs (4):
- mmu-miR-344-3p
- mmu-miR-207
- mmu-miR-337-3p
- mmu-miR-344c-3p
